Gene set: WNT5:FZD7-mediated leishmania damping
Species: Homo sapiens
Database: Harmonizome dataset Reactome Pathways 2024
Link: https://reactome.org/PathwayBrowser/#/R-HSA-9673324
Set type: pathway
Association: protein-pathway associations from curated pathways
Measurement: association by literature curation

Genes (12):
DVL2, CYBA, NOX1, NOXA1, DVL3, FZD7, JUN, DVL1, RAC1, WNT5A, MAPK8, NOXO1
